Organism: Homo sapiens
Source: Gene Ontology annotations
Aspect: biological process
Further genes annotated only to more specific terms: 607
Evidence codes: IDA direct assay; IEA electronic annotation; IGI genetic interaction; IMP mutant phenotype; ISS sequence or structural similarity

Genes annotated directly (5):
- EDN1 (endothelin 1): involved in, IDA PMID:19767294
- EDNRB (endothelin receptor type B): involved in, IMP PMID:19767294
- LILRB2 (leukocyte immunoglobulin like receptor B2): involved in, ISS (occurs in cerebral cortex neuron; has input CFL1; causally upstream of maintenance of synapse structure) PMID:24052308
- LDLR (low density lipoprotein receptor): involved in, ISS (occurs in neuron; has input LRP1); IEA
- APOE (apolipoprotein E): involved in, IGI with WNT7A (has input UniProtKB:Q9WU82; occurs in nucleus) PMID:16805831

Complexes and other annotated entities (1):
- Amyloid-beta protein 42 oligomeric complex: involved in, IGI with UniProtKB:P97484 (occurs in cerebral cortex neuron; has input DLG4; causally upstream of maintenance of synapse structure) PMID:24052308

GO term: negative regulation of protein metabolic process
Any process that stops, prevents, or reduces the frequency, rate or extent of chemical reactions and pathways involving a protein.
Identifier: GO:0051248
Synonyms: down regulation of cellular protein metabolic process; down regulation of protein metabolic process; down-regulation of cellular protein metabolic process; down-regulation of protein metabolic process; downregulation of cellular protein metabolic process; downregulation of protein metabolic process
Parent terms: is a negative regulation of macromolecule metabolic process; is a regulation of protein metabolic process
Regulates: negatively regulates protein metabolic process
Child terms with annotated genes: negative regulation of translation (217); negative regulation of protein modification process (189); negative regulation of granulocyte macrophage colony-stimulating factor production (1); negative regulation of hepatocyte growth factor production (2); negative regulation of protein catabolic process (124); negative regulation of proteolysis (60); negative regulation of hemoglobin biosynthetic process (1); negative regulation of lipoprotein metabolic process (4); negative regulation of amyloid precursor protein catabolic process (36); negative regulation of glycoprotein metabolic process (32); negative regulation of protein maturation (22); negative regulation of amyloid fibril formation (15)
